Transcription factor: POU3F1 (POU class 3 homeobox 1)
Species: Homo sapiens
Database: ChEA3 tissue library, circulatory
Content: genes co-expressed with the factor in samples of this tissue

Co-expressed genes (300):
BIN2P2, IGLVIV-65, RP11-65B23.5, RP11-92C4.4, TAS2R8, GRHL3, DDX6P1, KCNJ18, CICP23, MRPL45P1, RP4-614C10.3, RP11-361A23.3, OR5AK1P, RAB42P1, MMP24, BMP6P1, B3GNT3, PCDHB7, APLNR, CORO7-PAM16, UBQLNL, ZNF319, TECPR2, GAL3ST3, OR52K3P,
PI4K2A, ALG2, MGRN1, EPB41L1, CTC-338M12.13, RP11-178D12.2, ZFAND3, KCND1, AC138035.3, GJB5, TTLL11, OSBP, CDKN1A, CLEC3B, SMG6, CLEC18C, MYCL, MAGEH1, UBFD1, IFITM3, STX5, RP11-322A17.1, GORASP2, ATP2B3, RP11-188I24.1,
BRPF3, RUSF1, OLFM5P, FHL3, PCDHB4, DLL1, CH25H, FBRS, GOT1L1, GJA4, NCKAP5L, SESN2, MLLT1, TMEM185A, TACC1P1, CDC42EP1, STOML1, SLC35C1, RARA, FOXP4, NACC2, LINGO1, NCOR2, EIF4EBP2P1, RTL6,
BGN, AP3D1, BMP1, HM13, GGACT, BCL9L, RP11-156P1.2, RP11-1E1.2, MROH8, OR2K2, MTCH1, FOXC2, PLPPR2, RBP1, ZFP41, RP1-102E24.6, REM2, SERP1, CCDC92, ADGRL1, PML, SKI, PCDHB18P, MYF5, LTBR,
GPN2, LRRC41, SUPT5H, CTD-2550O8.5, ATP13A1, FAM194C, OR13J1, DASS-161H22.6, ATP6V1G1P3, CEP170B, RTN4RL1, FNDC7, FOXO3B, SND1, SLC38A12, EIF1P2, ZNF425, GJB4, BHLHA15, RUSC2, RP11-694I15.7, SQSTM1, RPL29P3, HSD3B2, SUPT6H,
SYNPO, KDM4B, EPHA8, ZNF213, SRMS, PKNOX2, MAPK7, AC138969.4, TECTA, TRIM62, MYH2, TNFRSF1A, PRMT2IP, ADGRA2, TEKT5, RAB6B, SEC61A1, CCDC71, MLXIP, ZNF467, ZNF275, TADA2B, TSSK5P, GOLGA6B, ATE1OSP,
ZNF697, PVALB, TEKT1, GDF3, BAHD1, ZNF385A, RP11-453E17.3, INTS5, PLTP, RP11-330H6.5, PCDHA3, NAPA, SEC16A, NPPC, MAGED4, EN2, TRIM64, ARL8A, XBP1, CCL3P1, SLC6A13, IRF2BP1, SRP68, MRTFA, ERN1,
CLPTM1, ANKRD24, POU4F3, ZBTB7B, GRINA, ATP5PBP5, AC024592.12, MC5R, AC009474.1, TICAM1, STX1A, DVL3, CDK20, NHLH1, CH17-128G5.1, SERPINH1, CROT, OR7E7P, ZNFX1, AHCYL2, MN1, SLC8A2, GARIN1A, CPXM1, LRSAM1,
SEC24D, SCAMP2, GBF1, SEC23B, TEX2, TMEM221, RASSF1, MTND5P29, NKIRAS2, CDIP1, EPS15L1, TFE3, FBXO39, GMEB2, PCDHA1, COPG1, NDST1, SMTNL1, CYP21A1P, FUT7, LASP1, CLDN6, PARS2, MAEA, KRT10-AS1,
RAB11FIP5, GRPR, PRCC, RPTOR, KLHL29, ASS1P11, SNAPC1, AC037459.4, GTF2F1, RP11-75A9.1, MIPEPP3, MAGED1, GSPT2, DNAJC30, ZNF512B, PEA15, FHIP2B, OR7E115P, NOXRED1, TBC1D10B, NLRP9, HPS1, PRR12, MAPRE3, RFPL4AP6,
RP11-1319K7.1, RP11-195E2.2, MEF2B, MAGED4B, PPRC1, RP11-568G20.2, BET1L, PIP5K1C, MMP2, NXT1P1, CH17-184J24.1, COG1, SIM2, ABCD1, RIN3, GTPBP1, DESI1, FARSA, MLNR, MYDGF, LTBP3, SHISA5, TRBV7-2, ART5, TMEM115,
CH17-53B9.2, RP5-878I13.2, ZER1, LEFTY1, RP11-667F9.1, TM9SF1, RSAD2, ANO7L1, PPP1R18, HSD17B3, GOSR2, NREP, RP11-241I20.4, USP36, OASL, ATP6V0C, CICP16, ZYX, ZNF503, KRT35, AC104076.2, LRRC59, EVI5L, CACNA1S, ALG1L11P
